Organism: Caenorhabditis elegans
Source: Alliance of Genome Resources disease annotations
Evidence codes: IEA electronic annotation

Associated genes (1):
- pole-1 (DNA polymerase epsilon catalytic subunit): implicated via orthology, IEA based on POL2 (Sce)

Disease: duodenum cancer
A small intestine cancer that is located in the beginning section of the small intestine.
Identifier: DOID:10021
Synonyms: cancer of duodenum; duodenal cancer
Parent terms: is a small intestine cancer; is a Duodenal Neoplasms
